Organism: Homo sapiens
Source: Enrichr library Jensen COMPARTMENTS
Set type: proteins located in a subcellular compartment
Resource: http://compartments.jensenlab.org/

Genes (471):
PTPN6, GNAS, GNAI1, MR1, IKBKB, FLOT1, CLTB, KCNB1, ABHD12, AP2B1, APBB1IP, AMIGO1, KCNJ14, GRB2, APH1A, TLR1, RGS9, BMP2, BMPR1B, ITGB3, C5, TRAF5, PSEN1, SGCA, ACVR2A,
GRIN2B, MS4A2, ZAP70, GJB7, KCND1, HCN2, KCNE1, ITGA9, TLR6, LRP4, NECTIN1, GRID2, KCNJ11, ATP6V0D1, TRAT1, SCN1B, HLA-DRB1, UTRN, SCN3A, CD40, HLA-DPB1, CSF2RB, GJB3, CACNA1F, KCNQ2,
B2M, CASP10, ABCD4, CACNA1B, C8B, RNF31, SNTA1, EGFR, KCNU1, KCNG3, IL12RB1, SHANK1, CHRNB3, SCN1A, ITGA4, DIABLO, KCNC4, CD8A, DLG1, CACNG3, NOX3, GJA5, CATSPERB, CD79A, KCNH4,
CATSPER4, SCN4B, GJA4, KCNC2, ATP1A1, CATSPER3, ABCG8, DAG1, SCN5A, KCNF1, CNIH2, GRIN3B, FAF1, GNG12, SYNJ1, GJD4, KCNK6, CYBA, NCF4, FCER1G, BMPR1A, GNB1, ATP1B2, CLTA, ITGAE,
IGF1, AKAP9, SHC1, GNGT2, CNTNAP1, SLC6A3, GNG13, GJB2, KCND2, KCNQ5, TRAF6, ABCA2, LIN7C, ITGA5, MAGEE1, ACVR1C, COL13A1, ABCC8, AP2S1, TSPAN32, DLG3, KCND3, HLA-DRA, GLRA3, ITGAD,
SCN9A, KCNJ1, GNAT1, CORO1C, KCNIP1, C6, GNAT3, KCNE3, APC2, KCNB2, SACM1L, VCAM1, KCNAB2, GRIN2C, LRP6, GLRB, KCNJ3, HLA-DMB, KRT8, TLR2, ATP1B3, GNG4, KCNG2, IRS1, NEO1,
CHRND, TGFBR1, FZD8, CHRNA1, CATSPER2, IL6R, ATP6V0D2, GJA3, KCNMB1, ABCC9, GJB4, HLA-F, GRIN1, GJB1, FXYD1, ABCB6, RGS6, TF, CACNG2, ITGB2, FADD, CACNG6, CHRNA2, ITGAL, ITGB4,
CDH1, KCNH2, VWC2L, KCNA6, KCNK1, CNTNAP2, CACNA1A, GNAZ, ENG, CACNB1, KCNE2, SDCBP, CTNNA1, ITGA3, KCNS1, STXBP5, SGIP1, KCNA4, HLA-DOA, GM2A, CNTFR, ITGB1, CHRNA7, GJC2, CAV3,
GRIK4, CHRNA6, KCNIP2, KCNG1, KCNJ4, SNTG1, SHISA9, PSENEN, ITGA2B, CD4, NOXA1, CHRNB4, PGM5, GRM1, CACNA1E, ITGB5, GJC3, CACNA1S, CACNA1C, CHRNG, VTN, ITGA8, NOXO1, BIRC2, CACNA2D2,
GNG10, CD3D, NLGN1, C7, CNTN2, CACNG4, TOLLIP, CACNB3, GNA14, CACNB2, JUP, CACNA2D4, KCNG4, AP2A2, ATP1B4, NPNT, KCNJ16, NOX1, FXYD2, CHRNA10, CTTN, CHRNE, SNTG2, CACNA1D, CHUK,
CACNG7, IL6ST, OLFM2, PDE4D, CPT1C, MPP7, AP2M1, CBL, SGCE, CHRNB2, HLA-G, INHA, ATP1A4, GJD2, IL23R, LYN, SKAP1, TRADD, KCNA5, GJB5, HLA-A, CHRNB1, GNGT1, KCNE5, TFR2,
DPP6, HJV, KCNH1, SCN11A, KCNA3, KRT19, EPS15, KCNC1, ABCB8, SCN4A, GNG5, PTK2B, KCNMA1, SHISA8, KCNA2, SYK, GRIN3A, ITGA10, TFRC, VWC2, CATSPERG, GNA13, CD74, STX1A, GNG7,
KCNA7, ITGA2, KCNS2, SSPN, ITGAX, KCNN4, C8G, ADAM8, ITGA7, RIPK1, SCN2A, GJA8, SGCD, SHISA6, GNG2, C8A, ATP1A3, AP2A1, GNG3, OSMR, GNAT2, KCNMB3, ITGA11, CD3G, ITGB6,
KCNJ6, HLA-DRB5, KCNJ5, ITGA6, GJA1, KCNV1, ABCF2, NCF2, CD247, GJD3, CACNG5, FAS, HSPA2, GNA12, IL10RB, NOX4, SGCG, CACNG1, GABBR1, HLA-C, ATP1B1, EPS15L1, GRIN2A, ITGB7, CHRNA4,
HFE, CNIH3, SNTB2, ABCG5, CASP8, HLA-B, TMED10, GABBR2, GJC1, LRP5, HTRA2, NCF1, RGS7, SCN10A, CHRNA9, SGCZ, HLA-DQA2, KCNAB1, CACNA1I, KHDRBS1, ITGAV, CACNA1H, CD3E, TGFBR3, IL13RA1,
ABHD6, ATP12A, PORCN, KCNA10, CACNG8, LRRC26, CACNA2D1, SHISA7, KCNV2, HLA-DMA, KCNK2, DLG4, IL6, CHRNA3, EPS8, CATSPERD, GRIA2, GJB6, GRIA3, SNTB1, APC, GNA15, GRIA4, CACNB4, KCNIP3,
FLOT2, GNG11, CFLAR, ITGAM, FKRP, KCNJ2, CATSPERE, CACNA2D3, GJA10, TGFBR2, GRIK2, CTNNB1, GJE1, KCNMB2, KCNQ1, CD8B, GRIN2D, ACVR1, KCNS3, C9, KCNMB4, GRIK5, CACNA1G, ITGB8, DMD,
GJA9, HLA-DPA1, APH1B, TNK2, INSR, CLTC, ATP1A2, IGF1R, ATP4B, KCNA1, TRAF3, IFNLR1, CATSPER1, GNAI2, GNAI3, CASP3, IFNL1, ABCA7, KCNC3, RGS11, GRIA1, TRAF2, GNG8, SGCB, SLC18A3,
KCNQ4, HLA-E, KCNT2, KCNJ8, CD79B, KCNIP4, SCN7A, GNAO1, ITGA1, CDH2, SCN3B, KCNQ3, HLA-DOB, WNT3A, CHRNA5, IRAK1, SCN2B, CYBB, OLFM3, KCNT1, ACVR1B

Set: Plasma membrane protein complex
